Disease: autosomal recessive axonal Charcot-Marie-Tooth disease with vocal cord paresis
Species: Drosophila melanogaster
Database: Alliance of Genome Resources disease annotations
Description: A Charcot-Marie-Tooth disease type 4 that is characterized by the absence of sensory loss with an onset age of 15 to 25 years and that has material basis in heterozygous mutation in the gene encoding heat-shock 22-kD protein-8 (HSPB8) on chromosome 12q24.
Identifier: DOID:0051028
Synonyms: Charcot-Marie-Tooth Disease Type 4A, Axonal Form; Charcot-Marie-Tooth neuropathy, axonal, with vocal cord paresis, autosomal recessive; Charcot-Marie-Tooth with vocal cord paresis; CMT2 WITH VOCAL CORD PARESIS, AUTOSOMAL RECESSIVE; NEUROPATHY, AXONAL, WITH VOCAL CORD PARESIS, AUTOSOMAL RECESSIVE
Parent terms: is a Charcot-Marie-Tooth disease type 4; is a autosomal recessive disease; is a Vocal Cord Paralysis
Evidence codes: IEA electronic annotation

Associated genes (1):
- Gdap1 (Gdap1): implicated via orthology, IEA based on GDAP1 (Hsa)
